PMC8881251-18 2022 4183 MOESM3 ESM.xlsx-ERM Vs P4-DEGs ERM Versus P4 Organoids ETV5
Homo sapiens, Enrichr library Rummagene transcription factors

Study: PMC8881251
Set type: gene sets mined from supplementary tables of open-access papers
Resource: https://rummagene.com/

Genes (1746):
A2M, ABCA12, ABCA8, ABCB1, ABCC3, ABCC9, ABCG2, ABI3BP, ABL2, ABLIM1, ACAN, ACE, ACKR3, ACKR4, ACP4, ACP5, ACSL4, ACTA2, ACTG2, ADAM12, ADAM8, ADAMTS1, ADAMTS18, ADAMTS2, ADAMTS3,
ADAMTS4, ADAMTS5, ADAMTS6, ADAMTS9, ADAMTSL2, ADAMTSL4, ADAP2, ADGRF5, ADGRL4, ADM, ADRA2A, AEBP1, AGPAT4, AGT, AHNAK2, AIF1, AKAP12, AKR1B10, AKR1B15, AKR1C1, AKR1C2, AKR1C3, AKR1C4, ALDH1A1, ALDH1A2,
ALDH1A3, ALDH3A1, ALDH3B2, ALKAL1, ALKAL2, ALOX12B, ALOX15B, ALOX5AP, ALOXE3, ALPK2, ALPL, AMTN, ANGPT2, ANGPTL1, ANGPTL2, ANGPTL4, ANGPTL7, ANKRD28, ANKRD35, ANKRD37, ANLN, ANPEP, ANXA1, ANXA3, ANXA9,
AOC3, APLN, APLNR, APOC1, APOD, APOE, APOLD1, AQP1, AQP3, ARC, AREG, ARHGAP11A, ARHGAP15, ARHGAP18, ARHGAP22, ARHGAP29, ARHGAP6, ARHGDIB, ARHGEF39, ARID5A, ARL6IP1, ASF1B, ASPM, ASPN, ASS1,
ATAD2, ATAD5, ATG9B, ATP12A, AURKA, AURKB, AVPR1A, AZGP1, B3GNT3, B4GALNT2, B4GALNT3, BAALC, BAMBI, BARD1, BARX1, BBOX1, BCAS1, BCL2A1, BCL6B, BDNF, BEX1, BEX2, BGN, BHLHE22, BICC1,
BIRC3, BIRC5, BLM, BMERB1, BMP2, BMP4, BRCA1, BRCA2, BSPRY, BST2, BTG2, BTNL9, BUB1, BUB1B, C1QL1, C1QTNF3, C1R, C1S, C2CD4B, C3, C3AR1, C5AR1, C5AR2, C7, CA2,
CA9, CABS1, CACNG2, CACNG8, CADM3, CADPS, CALB1, CALB2, CALCA, CALCRL, CALML3, CALML5, CAMK2N1, CAMP, CAPNS2, CAV1, CAVIN2, CBLN2, CBLN4, CBR1, CCDC18, CCDC80, CCK, CCL11, CCL13,
CCL17, CCL18, CCL19, CCL2, CCL20, CCL21, CCL22, CCL26, CCL27, CCL3, CCL3L1, CCL3L3, CCL4, CCL4L1, CCL4L2, CCL5, CCL7, CCL8, CCN1, CCN2, CCN4, CCN5, CCNA1, CCNA2, CCNB1,
CCNB2, CCND1, CCND2, CCNE2, CCNF, CCPG1, CCR1, CCR2, CCR6, CCR7, CD14, CD177, CD2, CD200, CD24, CD300E, CD34, CD36, CD37, CD3D, CD3E, CD3G, CD40LG, CD48, CD52,
CD53, CD55, CD69, CD7, CD74, CD79A, CD79B, CD83, CD84, CD86, CD8A, CD93, CDA, CDC20, CDC25B, CDC25C, CDC45, CDC6, CDCA2, CDCA3, CDCA5, CDCA7, CDCA8, CDH1, CDH11,
CDH2, CDH5, CDH6, CDK1, CDKN1C, CDKN2A, CDKN2B, CDKN3, CDSN, CDT1, CEACAM1, CEACAM5, CEACAM6, CEACAM7, CEBPA, CEMIP, CEMIP2, CENPA, CENPE, CENPF, CENPK, CENPM, CENPU, CENPW, CEP55,
CFAP251, CFAP97D1, CFD, CFH, CH25H, CHAF1A, CHI3L1, CHL1, CHN1, CHRFAM7A, CHRNA1, CHRNA7, CHST1, CHST2, CIDEA, CILP, CIP2A, CIT, CITED2, CITED4, CKAP2, CKAP2L, CKB, CKS1B, CKS2,
CLCA4, CLDN1, CLDN10, CLDN11, CLDN17, CLDN19, CLDN4, CLDN5, CLDN6, CLDN7, CLEC4A, CLEC5A, CLGN, CLIC3, CLMP, CLNK, CLSPN, CLU, CMKLR1, CNFN, CNGB1, CNIH3, CNKSR3, CNMD, CNN1,
CNTRL, COL10A1, COL11A1, COL12A1, COL14A1, COL15A1, COL17A1, COL1A1, COL1A2, COL28A1, COL2A1, COL3A1, COL4A1, COL4A2, COL5A1, COL5A2, COL5A3, COL6A1, COL6A2, COL6A3, COL6A5, COL7A1, COL8A1, COL8A2, COLEC12,
COMP, COPZ2, CORIN, CORO2B, COX4I2, COX7A1, COXFA4L2, CP, CPA4, CPE, CPM, CPVL, CPXM1, CPXM2, CR2, CRABP1, CRABP2, CRCT1, CREB3L1, CREB5, CREG2, CREM, CRIP1, CRISPLD2, CRNN,
CRTAC1, CRTAM, CRYAB, CRYGS, CSF1R, CSF2, CSF2RA, CSF3, CSGALNACT1, CSMD1, CST6, CST7, CSTA, CSTB, CTHRC1, CTNNAL1, CTSC, CTSK, CTSL, CTSS, CTSV, CTSW, CWH43, CX3CR1, CXCL1,
CXCL10, CXCL11, CXCL12, CXCL13, CXCL14, CXCL17, CXCL2, CXCL3, CXCL5, CXCL6, CXCL9, CXCR3, CXCR4, CXCR6, CYBB, CYGB, CYP1A1, CYP1A2, CYP1B1, CYP24A1, CYP26B1, CYP4B1, CYP4F22, CYSRT1, CYTIP,
CYTL1, CYYR1, DAB2, DACH1, DACT2, DAPL1, DBF4, DCLK1, DCN, DCSTAMP, DCT, DDIT4, DDIT4L, DDR2, DEFB1, DEGS2, DEK, DEPDC1, DEPDC1B, DEPP1, DERL3, DES, DGAT2, DHFR, DHFR2,
DHRS2, DIAPH3, DIO2, DIO3, DIPK1C, DIPK2B, DKK1, DKK2, DKK4, DLC1, DLGAP5, DLK1, DLL1, DLL4, DLX5, DMKN, DNAAF1, DNAJB1, DNAJB4, DNAJC9, DNASE1L3, DNMT1, DOK2, DPEP1, DPT,
DRC10, DSC1, DSC2, DSEL, DSG1, DSG3, DSP, DST, DTL, DTYMK, DUOX2, DUOXA1, DUOXA2, DUSP10, DUSP2, DUSP4, DUSP6, DYSF, E2F7, EBF1, ECEL1, ECM1, ECRG4, ECSCR, ECT2,
EDIL3, EDN1, EDN2, EDNRA, EDNRB, EFEMP2, EFHD1, EGFL6, EGFL7, EGR3, EGR4, EHF, ELF3, ELK3, ELMOD1, ELN, EMCN, EMILIN1, EMP1, ENG, ENPP1, ENPP2, ENTPD3, EPGN, EPHB1,
EPHX3, EPPK1, EPS8L1, EREG, ERG, ERRFI1, ESAM, ESCO2, ESM1, ETS1, ETV1, ETV4, EVI2B, EVPL, EXPH5, F13A1, F2RL3, F3, FABP3, FABP4, FABP5, FABP5P3, FADS1, FAH, FAM107A,
FAM110D, FAM167B, FAM20A, FAM25A, FAM25C, FAM25G, FAM3B, FAM3D, FAM43A, FANCI, FAP, FAT3, FBLN1, FBLN2, FBLN5, FBN1, FBN2, FBXO32, FBXO5, FCER1A, FCER1G, FCGR1A, FCGR1BP, FCGR2A, FCGR2B,
FCGR2C, FCN1, FCN2, FCRL3, FCRL5, FEN1, FETUB, FEZ1, FGD5, FGF1, FGF2, FGF5, FGF7, FGFBP1, FGFR1, FGL2, FHL5, FILIP1, FILIP1L, FKBP10, FLG2, FLI1, FLNC, FLRT3, FLT1,
FLT4, FMO2, FMO3, FMOD, FN1, FNDC1, FOXC1, FOXC2, FOXF2, FOXM1, FOXQ1, FOXS1, FRZB, FST, FSTL1, FUT7, FXYD1, FYB1, FZD4, G0S2, GAD2, GADD45B, GADD45G, GALNT15, GALNT5,
GALNT6, GALNT9, GALR1, GAS2L3, GASK1B, GAST, GATA2, GATA3, GCHFR, GDA, GDF15, GDNF, GDPD3, GEM, GFRA3, GGT5, GIMAP1, GIMAP4, GIMAP7, GINS2, GJA4, GJB4, GJB6, GJC3, GLDN,
GLIPR1, GLIS3, GLRX, GLTP, GLUL, GMFG, GMNN, GMPR, GNG11, GPAT2, GPAT3, GPC3, GPM6B, GPNMB, GPR132, GPR15LG, GPR183, GPR35, GPR65, GPR84, GPRC5A, GPRIN3, GPSM2, GPX2, GPX3,
GREM2, GRHL1, GRIK1, GRP, GSDMA, GSTA1, GSTA2, GSTA3, GSTA5, GTSE1, GUCY1A1, GUCY1A2, GYPC, GZMA, GZMB, GZMH, H1-1, H1-2, H1-3, H1-4, H1-5, H2AC12, H2AC20, H2AC4, H2AC8,
H2AX, H3C13, H3C14, H3C15, H4C1, H4C11, H4C12, H4C13, H4C14, H4C15, H4C16, H4C2, H4C3, H4C4, H4C5, H4C6, H4C8, H4C9, HAP1, HAPLN1, HAS1, HAS2, HAVCR2, HBA1, HBA2,
HBB, HBD, HBEGF, HCAR2, HCAR3, HCST, HDC, HECW2, HEG1, HELLS, HEPHL1, HERPUD1, HES2, HES5, HEY1, HGF, HHEX, HIGD1B, HJURP, HLA-DMA, HLA-DMB, HLA-DQA1, HLA-DQA2, HLA-DQB1, HLA-DQB2,
HLA-DRA, HLA-DRB1, HLA-DRB3, HLA-DRB4, HLA-DRB5, HMCN1, HMGA1, HMGB2, HMGB3, HMMR, HMOX1, HOPX, HOXB2, HOXD8, HOXD9, HPGD, HPN, HS3ST1, HS3ST2, HS3ST6, HS6ST3, HSD11B1, HSD17B2, HSPA1A, HSPA1B,
HSPA2, HSPB6, HSPB8, HSPG2, HTRA3, HYLS1, ICAM1, ICAM2, ICAM4, ICOS, ID1, ID2, ID4, IFFO2, IFI27, IFI27L1, IFI27L2, IFI30, IFI44L, IFIT1, IFIT1B, IFIT2, IFIT3, IFITM2, IFITM3,
IFNG, IGF1, IGF2BP3, IGFBP2, IGFBP3, IGFBP4, IGFBP5, IGFBP6, IGFBP7, IGFL2, IGFL3, IGFL4, IGFN1, IGSF10, IGSF6, IL10, IL10RA, IL11, IL13RA2, IL17A, IL17B, IL18, IL1A, IL1B, IL1R2,
IL1RN, IL20, IL23A, IL24, IL33, IL33R, IL36G, IL36RN, IL3RA, IL6, IL7R, INCENP, INHBA, INHBB, INMT, INS, INSIG1, INSR, IQGAP2, IRAG1, IRAG2, IRF1, IRF4, IRF8, IRX1,
IRX4, ISG15, ISG20, ITGA1, ITGA10, ITGA2, ITGA3, ITGA6, ITGA8, ITGAX, ITGB2, ITGB4, ITGB8, ITGBL1, ITIH5, ITM2A, ITPKA, IVL, JAG2, JAM2, JAML, JCAD, JCHAIN, KANK3, KCNAB1,
KCNC2, KCNE3, KCNE4, KCNH1, KCNJ8, KCNK5, KCNK7, KCNN3, KCNN4, KCTD12, KCTD4, KDM6B, KDR, KIF11, KIF14, KIF15, KIF18A, KIF20A, KIF20B, KIF22, KIF23, KIF2C, KIF4A, KIF4B, KIFC1,
KIRREL3, KLF2, KLF6, KLF9, KLK10, KLK11, KLK12, KLK4, KLK5, KLK6, KLK7, KLK8, KLRB1, KLRC1, KLRC2, KLRC4, KLRD1, KNL1, KNSTRN, KPNA2, KPRP, KREMEN2, KRT1, KRT10, KRT13,
KRT15, KRT16, KRT17, KRT19, KRT2, KRT23, KRT4, KRT6A, KRT6B, KRT6C, KRT7, KRT75, KRT76, KRT78, KRT79, KRT8, KRT80, KRT81, KRT86, KRTAP1-1, KRTAP1-3, KRTAP1-4, KRTAP1-5, KRTAP3-1, KRTDAP,
KYNU, LAMA3, LAMA4, LAMB3, LAMC2, LAMP5, LAPTM5, LBH, LCE3A, LCE3B, LCE3C, LCE3D, LCE3E, LCN2, LCP1, LCP2, LDB2, LEMD1, LEPR, LGALS1, LGALS2, LGALS3, LGALS7, LGALS7B, LGALSL,
LGR5, LGR6, LHFPL6, LIF, LIFR, LIMS2, LIPH, LMCD1, LMNB1, LMO2, LMO7, LMOD1, LMTK3, LOX, LOXL1, LPL, LRATD1, LRFN5, LRP1, LRRC10B, LRRC15, LRRC17, LRRC4C, LRRC75A, LRRN3,
LRTM3, LSAMP, LSP1, LST1, LTB, LTBP2, LTC4S, LUM, LURAP1L, LY6D, LY6H, LYNX1, LYNX1-SLURP2, LYPD2, LYPD3, LYZ, MAB21L1, MAB21L2, MAB21L4, MACC1, MAD2L1, MAFA, MAFF, MAL, MAL2,
MALL, MAP1A, MAP1B, MAP2, MAP3K7CL, MARCHF1, MARCO, MCAM, MCF2L, MCM10, MCM3, MCM4, MCM5, MCM6, MCM7, MCTP1, MDK, ME1, MECOM, MEDAG, MEF2C, MEGF10, MELK, METRNL, MFAP2,
MFAP4, MFAP5, MGAT4C, MGLL, MGP, MGST1, MIA, MICOS10-NBL1, MIS18BP1, MKI67, MKX, MLIP, MME, MMP1, MMP10, MMP11, MMP12, MMP13, MMP14, MMP19, MMP2, MMP23B, MMP3, MMP9, MMRN2,
MND1, MOCOS, MOXD1, MPZ, MRC1, MRGPRX2, MRGPRX3, MROH8, MS4A2, MS4A6A, MS4A6E, MS4A7, MSH6, MSLN, MSX1, MSX2, MT-ND6, MT1X, MT2A, MT3, MUC15, MUC21, MUC6, MX1, MX2,
MXD3, MXRA8, MYADM, MYBL2, MYCT1, MYH11, MYH14, MYH15, MYL9, MYLK, MYOT, MYRIP, MZB1, NALF1, NAV3, NBL1, NCAM1, NCAM2, NCAPD2, NCAPD3, NCAPG, NCAPH, NCCRP1, NCF2, NCMAP,
NDC80, NDRG1, NDRG2, NECTIN4, NEDD9, NEFH, NEFL, NEFM, NEK2, NES, NETO1, NEXN, NFATC2, NFKBIA, NHERF2, NID1, NID2, NLRP3, NMB, NMU, NNMT, NOG, NOS2, NOSTRIN, NOTCH4,
NOVA2, NPPC, NPR1, NPTX2, NR2F1, NR2F2, NR4A2, NR4A3, NRARP, NRG1, NRG3, NRN1, NRP1, NRP2, NRXN1, NSG1, NT5E, NTM, NTNG1, NTRK1, NTRK2, NUAK1, NUF2, NUPR1, NUSAP1,
OASL, OCA2, OCLN, ODAM, ODAPH, ODC1, OGN, OLAH, OLFM1, OLFML2A, OLFML2B, OLFML3, OLR1, OMD, ORC6, OSGIN1, OSM, OVOL1, P2RY6, PADI1, PADI2, PALMD, PAMR1, PAPPA2, PAQR5,
PASK, PBK, PCDH10, PCDH11X, PCDH11Y, PCDH12, PCDH17, PCDH8, PCDH9, PCK1, PCLAF, PCNA, PCOLCE, PCP4, PCSK2, PDE10A, PDE11A, PDE2A, PDE4B, PDGFA, PDGFB, PDGFD, PDGFRA, PDGFRB, PDGFRL,
PDK4, PDLIM3, PDPN, PDZK1IP1, PDZRN4, PECAM1, PEG10, PEG3, PELI1, PENK, PERP, PGF, PGLYRP4, PHACTR1, PHLDA2, PID1, PIEZO2, PIF1, PIK3R3, PIMREG, PITX2, PKIB, PKMYT1, PKP1, PLA2G4E,
PLAC9, PLAT, PLAU, PLAUR, PLCB1, PLCG2, PLCXD3, PLEK, PLIN2, PLK1, PLK2, PLN, PLP1, PLPP2, PLPP3, PLPPR4, PLVAP, PLXND1, PMEPA1, PMP2, PMP22, PNOC, PODXL, POLQ, POLR2J,
POLR2J2, POLR2J3, POSTN, POU2F2, PPBP, PPL, PPP1R14A, PPP1R3C, PRC1, PRDM1, PRELP, PREX1, PREX2, PRKG1, PROM1, PROX1, PRR11, PRR9, PRRX1, PRRX2, PRSS1, PRSS2, PRSS22, PRSS23, PRSS27,
PRSS3, PRSS35, PRSS3P2, PRX, PRXL2A, PSCA, PSG1, PSG3, PSG4, PSG6, PSG7, PSG8, PSG9, PSORS1C2, PSRC1, PTGDS, PTGFR, PTGS2, PTHLH, PTN, PTP4A3, PTPRB, PTPRC, PTPRM, PTPRN,
PTPRZ1, PTTG1, PTTG2, PTTG3P, PTX3, RAB11FIP1, RAB32, RAB3B, RAB3C, RACGAP1, RAD51AP1, RAET1E, RAET1G, RAET1L, RAMP1, RAMP2, RARRES1, RARRES2, RASD1, RASGRP3, RBBP8, RBFOX1, RBP1, RBP4, RBP7,
RCAN1, RCAN2, RCN3, RDH12, RDH8, REL, RELN, RERGL, RFC3, RFC4, RFX8, RGCC, RGS1, RGS16, RGS18, RGS2, RGS3, RGS4, RGS5, RHBDL2, RHCG, RHOH, RHOJ, RHOV, RNASE1,
RNASE6, RND1, RNF223, RNF39, ROBO4, RORB, RPL39L, RPS4X, RPTN, RRAD, RRM1, RRM2, RSAD2, RSPO2, RSPO3, RUNX2, RUNX3, S100A1, S100A4, S100A7, S100A7A, S100A7P3, S100A8, S100A9, S100B,
S1PR1, S1PR3, SAA1, SAA2, SAA4, SACK1A, SACK1D, SAMSN1, SAPCD2, SASS6, SAT1, SBSN, SCARA5, SCARF1, SCD, SCEL, SCG2, SCIN, SCUBE3, SDC2, SDC4, SDCBP2, SDR16C5, SDS, SELE,
SELENOP, SEMA3C, SEMA3D, SEMA3G, SEMA5A, SEMA6B, SEMA7A, SEPTIN4, SERPINA1, SERPINB1, SERPINB11, SERPINB13, SERPINB2, SERPINB3, SERPINB4, SERPINB7, SERPINB9, SERPINE1, SERPINE2, SERPINF1, SERPING1, SERPINI1, SFRP1, SFRP2, SFRP4,
SFRP5, SFTA2, SGCD, SGCG, SGK1, SGO1, SGO2, SH2D1A, SH3KBP1, SHANK3, SHCBP1, SHD, SHE, SHROOM4, SIGLEC10, SIGLEC11, SIGLEC16, SIX1, SKIL, SLA, SLAMF1, SLC14A1, SLC16A10, SLC16A3, SLC16A6,
SLC16A9, SLC20A1, SLC26A9, SLC27A6, SLC2A1, SLC2A14, SLC2A3, SLC34A3, SLC38A11, SLC39A6, SLC39A8, SLC3A2, SLC40A1, SLC4A4, SLC5A1, SLC6A14, SLC6A15, SLC7A11, SLC7A2, SLC7A5, SLC7A8, SLC9B2, SLCO2A1, SLCO2B1, SLIT3,
SLITRK4, SLITRK6, SLN, SLPI, SLURP1, SMC1A, SMC2, SMC4, SMIM5, SMOC1, SMOC2, SMPD3, SNAI1, SNCA, SNCAIP, SNCG, SOCS3, SOD2, SOD3, SORBS2, SORCS1, SOST, SOSTDC1, SOX11, SOX18,
SOX21, SOX9, SPAG5, SPARC, SPARCL1, SPC25, SPDL1, SPESP1, SPHK1, SPI1, SPIB, SPINK5, SPINK6, SPINK7, SPNS2, SPOCK1, SPOCK2, SPON1, SPON2, SPP1, SPRR1A, SPRR1B, SPRR2A, SPRR2B, SPRR2D,
SPRR2E, SPRR2F, SPRR2G, SPRR3, SPRR4, SPRY1, SPRY4, SPTSSB, SQSTM1, SRGN, SSPN, SSTR2, SSUH2, ST3GAL5, ST6GALNAC3, STAB1, STAP1, STC1, STC2, STEAP4, STMN1, STMN2, STMN4, STOM, STRA6,
STX11, SUGCT, SULF1, SULT2B1, SVEP1, SVOPL, SYNE1, SYNPO2, SYT1, SYTL2, TAC1, TACC3, TACSTD2, TAGAP, TAGLN, TAGLN3, TAMALIN, TBX2, TBX3, TCEAL7, TCF4, TCHH, TCIM, TEK, TENT5B,
TEX15, TFAP2B, TFCP2L1, TFPI, TFPI2, TGFBI, TGFBR2, TGFBR3, TGM1, TGM2, TGM3, THAP2, THBD, THBS1, THBS2, THBS4, THEM5, THSD4, THSD7A, THY1, TIMP1, TIMP2, TIMP3, TINAGL1, TIPE1,
TK1, TLL1, TLR2, TM4SF1, TMCC3, TMEM119, TMEM154, TMEM158, TMEM176A, TMEM176B, TMEM178A, TMEM184A, TMEM204, TMEM215, TMEM233, TMEM255B, TMEM40, TMEM45A, TMEM45B, TMPO, TMPRSS11A, TMPRSS11B, TMPRSS11D, TMPRSS11E, TMPRSS11F,
TMPRSS2, TMSB15A, TNC, TNF, TNFAIP2, TNFAIP3, TNFAIP6, TNFRSF10A, TNFRSF10B, TNFRSF10C, TNFRSF10D, TNFRSF11B, TNFRSF17, TNFRSF1B, TNFRSF4, TNFRSF9, TNFSF10, TNFSF14, TNFSF15, TNN, TNNC2, TNNT2, TNXA, TNXB, TOP2A,
TPPP3, TPX2, TRAF1, TREM1, TRIB1, TROAP, TRPA1, TRPM1, TSC22D3, TSPAN8, TSPYL2, TTK, TUBA1A, TUBA1B, TUBA1C, TUBA4A, TUBB, TUBB2A, TUBB2B, TUBB4B, TWIST1, TWIST2, TXN, TXNIP, TXNRD1,
TYMP, TYMS, TYROBP, UAP1, UBE2C, UBE2S, UBE2T, UCHL1, UCP1, UCP2, UHRF1, UPP1, VAMP5, VCAM1, VCAN, VEGFD, VEPH1, VGF, VIM, VMO1, VRK1, VSIG10L, VSIG4, VSIG8, VWA1,
VWF, WDR76, WEE1, WFDC1, WFDC12, WFDC2, WFDC5, WIF1, WNT10A, WNT4, XAF1, XKR4, XRCC2, YPEL2, ZBTB20, ZEB1, ZEB2, ZFAND2A, ZNF521, ZNF750, ZWINT
